mmu-miR-421-5p
Mus musculus, DIANA-TarBase v9

Targets supported by HITS-CLIP (4):
Bcl10, Mprip, Arl14ep, Ddx54
